GO0030828 positive regulation of cgmp biosynthetic process
Homo sapiens, miEAA, miRWalk GO mature

microRNAs (11):
hsa-let-7b-5p, hsa-miR-124-3p, hsa-miR-128-3p, hsa-miR-193b-3p, hsa-miR-21-5p, hsa-miR-26b-5p, hsa-miR-27b-3p, hsa-miR-320a-3p, hsa-miR-328-3p, hsa-miR-335-5p, hsa-miR-34a-5p
